capsaicin
Homo sapiens, DrugCentral

Targets (6):
- ALOX5 (arachidonate 5-lipoxygenase): pIC50 4.25; enzyme
- CYP1A2 (cytochrome P450 family 1 subfamily A member 2): pIC50 5.523; enzyme
- KCNA1 (potassium voltage-gated channel subfamily A member 1): pIC50 4.54; ion channel
- PTGS1 (prostaglandin-endoperoxide synthase 1): pIC50 5.42; enzyme
- TRPV1 (transient receptor potential cation channel subfamily V member 1): opener; mechanism of action; pKi 8.22; ion channel
- YARS1 (tyrosyl-tRNA synthetase 1): pKi 4.38; enzyme
